WP_VITAMIN_B6_DEPENDENT_AND_RESPONSIVE_DISORDERS
Homo sapiens, MSigDB 2026.2.Hs, WikiPathways

Vitamin B6 dependent and responsive disorders

Exact source: WP4228

Members (7):
- ALPI (alkaline phosphatase, intestinal)
- PLPBP (pyridoxal phosphate binding protein)
- PDXK (pyridoxal kinase)
- PNPO (pyridoxamine 5'-phosphate oxidase)
- ALDH7A1 (aldehyde dehydrogenase 7 family member A1)
- PIGV (phosphatidylinositol glycan anchor biosynthesis class V)
- ALPL (alkaline phosphatase, biomineralization associated)
